# Rocaglamide

Organism: Homo sapiens
Source: DSigDB
Evidence: ChEMBL activity

Targets (1):
- NFE2L2 (NFE2 like bZIP transcription factor 2): Potency 20.6 nM
